Relations of Saccharomyces cerevisiae RPL28 in curated interaction databases, through Pathway Commons

RPL28 interacts with CCL1 (IntAct) [PMID 16429126]; CDC37 (IntAct) [PMID 16429126]; CHC1 (IntAct) [PMID 16429126]; COX15 (IntAct) [PMID 16429126]; DCP1 (BioGRID) [PMID 10761922]; DSN1 (BioGRID) [PMID 21107429]; GPT2 (IntAct) [PMID 16429126]; HAS1 (IntAct) [PMID 16429126]; KRR1 (BioGRID) [PMID 15094838]; LSG1 (IntAct) [PMID 16429126]; LSM1 (BioGRID) [PMID 10761922]; LSM5 (BioGRID) [PMID 10761922]; MDN1 (IntAct) [PMID 16429126]; MRT4 (IntAct/BioGRID) [PMID 16429126, 19789271]; NAB2 (BioGRID) [PMID 19840948]; NAF1 (BioGRID) [PMID 15798213]; NIP7 (IntAct) [PMID 16429126]; NMD3 (IntAct) [PMID 16429126]; NOC4 (BioGRID) [PMID 29361028]; NOP2 (IntAct) [PMID 16429126]; NSA2 (IntAct) [PMID 16429126]; ORC1 (BioGRID) [PMID 20595233]; RPF1 (IntAct) [PMID 16429126]; RPF2 (IntAct/BioGRID) [PMID 16429126, 22893726]; RPL10 (IntAct) [PMID 16429126].
RPL28 interacts with RPL13A (IntAct) [PMID 16429126]; RPL18A (IntAct) [PMID 16429126]; RPL23A (IntAct) [PMID 16429126]; RPL27A (IntAct) [PMID 16429126]; RPL3 (IntAct) [PMID 16429126]; RPL30 (IntAct) [PMID 16429126]; RPL35A (IntAct) [PMID 16429126]; RPL36A (IntAct) [PMID 16429126]; RPL38 (IntAct) [PMID 16429126]; RPL5 (IntAct) [PMID 16429126]; RPL7A (IntAct) [PMID 16429126]; RPS13 (IntAct) [PMID 16429126]; RPS17B (IntAct) [PMID 16429126]; RPS20 (IntAct) [PMID 16429126]; RPS5 (IntAct) [PMID 16429126]; RRP1 (IntAct/BioGRID) [PMID 15100437, 16429126]; RRP12 (IntAct/BioGRID) [PMID 16429126]; RRS1 (IntAct) [PMID 16429126]; SEN1 (BioGRID) [PMID 22028667]; SLA2 (IntAct) [PMID 16429126]; SLF1 (BioGRID) [PMID 22271760]; SRP54 (BioGRID) [PMID 21765803]; SSA2 (IntAct) [PMID 19536198]; TOM1 (BioGRID) [PMID 27552055]; URB1 (BioGRID) [PMID 15226434].
RPL28 interacts with UTP20 (IntAct) [PMID 16429126].
RPL28 is in a complex with RPL10 (IntAct) [PMID 14681455]; RPL23A (IntAct) [PMID 14681455]; RPL29 (IntAct) [PMID 14681455]; RPL3 (IntAct) [PMID 14681455]; RPL30 (IntAct) [PMID 14681455]; RPL32 (IntAct) [PMID 14681455]; RPL38 (IntAct) [PMID 14681455]; RPL39 (IntAct) [PMID 14681455]; RPL5 (IntAct) [PMID 14681455].